Organism: Homo sapiens
Source: Harmonizome dataset HMDB Metabolites of Enzymes
Set type: metabolite
Association: protein-metabolite associations by manual literature curation
Measurement: association by literature curation

Genes (34):
APOA1 APOA4 APOA5 APOB APOC3 APOE CD36 CEL CES1 CETP CPT1A CPT1B CPT2 DGAT1 DGAT2 LIPA LIPC LIPE LIPF LIPG LPL MGLL MOGAT1 MOGAT2 MOGAT3
MTTP P4HB PLB1 PNLIP PNLIPRP1 PNLIPRP2 PNPLA3 PNPLA4 SLC27A1

Gene set: TG(14:0/18:1(11Z)/20:2n6)
Link: http://www.hmdb.ca/metabolites/HMDB42348
